TG(22:2(13Z,16Z)/o-18:0/22:6(4Z,7Z,10Z,13Z,16Z,19Z))
Homo sapiens, Harmonizome dataset HMDB Metabolites of Enzymes

Link: http://www.hmdb.ca/metabolites/HMDB54639
Set type: metabolite
Association: protein-metabolite associations by manual literature curation
Measurement: association by literature curation

Genes (34):
MTTP, P4HB, PNLIPRP1, CPT1B, CETP, APOB, APOA5, CD36, SLC27A1, LIPA, LPL, LIPC, MOGAT3, MOGAT1, APOA4, APOC3, LIPE, PNPLA3, DGAT1, PNPLA4, APOE, APOA1, LIPG, CPT2, DGAT2,
PNLIPRP2, MOGAT2, CPT1A, PLB1, PNLIP, CES1, LIPF, CEL, MGLL
